Organism: Homo sapiens
Source: Enrichr library UK Biobank GWAS v1
Set type: genes mapped to variants associated with a trait
Resource: https://www.ukbiobank.ac.uk/tag/gwas/

Genes (120):
HCCS, GMDS, TLE1, VPS13C, ANKH, NRXN3, ADCY8, API5, AUH, PRR5, NEK1, EFNA5, CRADD, DYNC2H1, WSCD1, ADGRB1, EFHC2, BRD2, AFAP1, ROBO2, LYN, MYO1B, WDR19, LMNTD1, SEC16B,
LMX1B, PITPNC1, ABCA1, EDEM1, H1-8, PLCB1, CCDC91, ME3, PKHD1, TXNDC12, ITSN2, MYOC, PDE8B, ARHGEF12, IFI27L2, EXOC2, MMP16, PBX1, CSMD1, COP1, FOXC1, SOX4, TGM2, TMCO1, LRFN5,
DGKG, GNG7, SLITRK5, ANAPC1, FMN1, NUP160, KDM4C, COPS4, CDK13, GPR37, PDGFD, MTRNR2L11, FRRS1L, MFGE8, CDH10, F13A1, ADGRL2, CCDC60, EYS, CENPC, MFHAS1, CYP39A1, LMO7, PAX5, MME,
ZCWPW2, CPED1, ZHX2, NUDCD1, CCDC85A, THSD4, AHI1, CWF19L2, MATCAP2, TCIM, ESRRG, FKBP1C, CAV2, SLITRK1, BBOX1, EMID1, RORB, STS, CFAP58, ANGPT2, NR1H3, MARCKS, SLC44A5, TIMM10B, NEDD9,
ANGPT1, CTNNA3, ELAVL2, GRIA4, CEMIP2, VEGFA, LSM3, SLC30A10, ENOX1, LINC02691, PRLHR, PLEKHA7, FMNL2, FAM47A, SAYSD1, WDFY2, PRICKLE2, WDR26, CCDC125, GRIA1

Gene list: Right intra-ocular pressure corneal-compensated 5254 raw
